Organism: Drosophila melanogaster
Source: FlyBase gene groups

Members (38):
Prosalpha3T, Prosbeta4R1, Rpn1, Prosbeta2R1, Prosbeta4R2, Rpn6, Rpn7, Prosalpha2, Prosalpha7, Rpt2, Prosbeta1, Rpn13R, Rpn2, Prosbeta5R2, Rpn11, Rpn3, Prosalpha6T, Rpn10, Prosalpha4T2, Rpt6R, Prosalpha1, Rpt1, Rpn12R, Rpn8, Uch-L5R,
Prosbeta7, Rpt5, Prosbeta5R1, Rpn5, Rpt3R, Prosalpha1R, Prosalpha4T1, Rpt4R, Rpn9, Prosbeta6, Prosbeta2R2, Prosbeta3, Prosalpha5

Gene group: 26s proteasome - testis-specific variant (PSM26S-T)
Identifier: FBgg0001838
Parent terms: subgroup of Proteasome 26s complex variants (PSM-V)
